Organism: Homo sapiens
Source: GenCC gene-disease validity submissions

Genes (1):
- SLC2A1 (solute carrier family 2 member 1): strong (autosomal recessive, Labcorp Genetics (formerly Invitae)) PMID:10980529 PMID:17052934; strong (autosomal dominant, Labcorp Genetics (formerly Invitae)) PMID:20129935 PMID:26193382; supportive (autosomal dominant, Orphanet) PMID:20301603 PMID:23890838; definitive (autosomal dominant, G2P) PMID:1714544 PMID:9462754

Disease: encephalopathy due to GLUT1 deficiency
Identifier: MONDO:0011724
